Relations of Homo sapiens STEEP1 in curated interaction databases, through Pathway Commons

STEEP1 interacts with ACTC1 (BioGRID) [PMID 30890647]; ADARB1 (BioGRID) [PMID 32433965]; APEX1 (BioGRID) [PMID 34079125]; APP (BioGRID) [PMID 21832049]; ASF1A (BioGRID) [PMID 34079125]; BRD4 (BioGRID) [PMID 32416067]; CACTIN (IntAct/BioGRID) [PMID 26186194, 28514442, 33961781]; CBX3 (BioGRID) [PMID 34079125]; CDC5L (BioGRID) [PMID 29395067]; CENPA (BioGRID) [PMID 34079125]; CFH (BioGRID) [PMID 34943047]; CFTR (IntAct) [PMID 36012204]; CHMP3 (IntAct/BioGRID) [PMID 26186194, 28514442, 33961781]; CLEC16A (BioGRID) [PMID 36538041]; COIL (BioGRID) [PMID 34079125]; DHX8 (BioGRID) [PMID 33961781]; ELAVL1 (BioGRID) [PMID 29395067]; EZH2 (BioGRID) [PMID 27634302]; GSTA2 (BioGRID) [PMID 33961781]; H2BC10 (BioGRID) [PMID 34079125]; H2BC4 (BioGRID) [PMID 34079125]; H2BC6 (BioGRID) [PMID 34079125]; H2BC7 (BioGRID) [PMID 34079125]; H2BC8 (BioGRID) [PMID 34079125]; H3-3A (BioGRID) [PMID 36089195].
STEEP1 interacts with H3-3B (BioGRID) [PMID 36089195]; H3C1 (IntAct/BioGRID) [PMID 29568061, 36089195]; H3C10 (IntAct/BioGRID) [PMID 29568061, 36089195]; H3C11 (IntAct/BioGRID) [PMID 29568061, 36089195]; H3C12 (IntAct/BioGRID) [PMID 29568061, 36089195]; H3C2 (IntAct/BioGRID) [PMID 29568061, 36089195]; H3C3 (IntAct/BioGRID) [PMID 29568061, 36089195]; H3C4 (IntAct/BioGRID) [PMID 29568061, 36089195]; H3C6 (IntAct/BioGRID) [PMID 29568061, 36089195]; H3C7 (IntAct/BioGRID) [PMID 29568061, 36089195]; H3C8 (IntAct/BioGRID) [PMID 29568061, 36089195]; H4C1 (BioGRID) [PMID 30804502]; H4C11 (BioGRID) [PMID 30804502]; H4C12 (BioGRID) [PMID 30804502]; H4C13 (BioGRID) [PMID 30804502]; H4C14 (BioGRID) [PMID 30804502]; H4C15 (BioGRID) [PMID 30804502]; H4C16 (BioGRID) [PMID 30804502]; H4C2 (BioGRID) [PMID 30804502]; H4C3 (BioGRID) [PMID 30804502]; H4C4 (BioGRID) [PMID 30804502]; H4C5 (BioGRID) [PMID 30804502]; H4C6 (BioGRID) [PMID 30804502]; H4C8 (BioGRID) [PMID 30804502]; H4C9 (BioGRID) [PMID 30804502].
STEEP1 interacts with HAT1 (IntAct/BioGRID) [PMID 32296183]; HSPA8 (BioGRID) [PMID 32687490]; HSPD1 (BioGRID) [PMID 22939629]; JUN (IntAct) [PMID 25609649]; KBTBD4 (BioGRID) [PMID 33417871]; KIF9 (IntAct/BioGRID) [PMID 32296183]; KLHL36 (IntAct/BioGRID) [PMID 26186194, 28514442, 33961781]; LMNA (IntAct/BioGRID) [PMID 22412018, 29568061, 34079125]; LMNB1 (BioGRID) [PMID 34079125]; MYC (BioGRID) [PMID 30415952]; MYCN (BioGRID) [PMID 35013218]; NAA40 (BioGRID) [PMID 33916271]; NFKBIL1 (IntAct/BioGRID) [PMID 17353931]; NIFK (BioGRID) [PMID 34079125]; NOP56 (BioGRID) [PMID 34079125]; NSD2 (BioGRID) [PMID 31248990]; OTUB1 (IntAct/BioGRID) [PMID 26752685]; PDCL2 (BioGRID) [PMID 25416956]; PHLPP1 (BioGRID) [PMID 33397691]; PIBF1 (BioGRID) [PMID 32296183]; PLEKHA4 (BioGRID) [PMID 31091453]; PML (BioGRID) [PMID 34795231]; POLR1G (BioGRID) [PMID 34079125]; RBM4 (IntAct/BioGRID) [PMID 22365833]; RECQL4 (BioGRID) [PMID 29229926].
STEEP1 interacts with RPL31 (BioGRID) [PMID 34079125]; RPRD1B (IntAct/BioGRID) [PMID 32296183]; RPS24 (BioGRID) [PMID 34079125]; RPS6 (BioGRID) [PMID 34079125]; SHARPIN (BioGRID) [PMID 28775156]; SLC16A11 (IntAct) [PMID 28666119]; SNW1 (IntAct/BioGRID) [PMID 22365833]; TERF2IP (BioGRID) [PMID 34079125]; TNPO3 (BioGRID) [PMID 35271311]; TXNIP (BioGRID) [PMID 27437069]; UBE2O (BioGRID) [PMID 36273042]; XRCC6 (BioGRID) [PMID 30585729]; YTHDC1 (BioGRID) [PMID 34048709]; ZRANB1 (BioGRID) [PMID 33853758, 35944360].